Respiratory Distress Syndrome, Adult
Homo sapiens, Harmonizome dataset DisGeNET Gene-Disease Associations

Link: https://www.disgenet.org/browser/0/1/0/C0035222
Set type: disease
Association: gene-disease associations curated from genetic association studies
Measurement: genetic association by data aggregation from genome-wide association and other genetic association studies

Genes (384):
TREML1, FASLG, THBD, IL27, GPT, ADIPOQ, HSPA1B, TXN, IL1RN, GABRB1, MUC5AC, EDN1, EPAS1, AKR1B1, LY6E, CHRM3, PLA2G1B, AKT3, BMS1, SFTPB, PELI2, IL4, OR10A4, PRPH2, SFTPA2,
PANK2, FOS, ACAA2, PROS1, HCST, CD44, STAT5B, GNRH1, ITM2B, EPHX2, POLD4, LTA, NLRP3, ARID5A, IL17D, CEL, DEFB1, PIK3CA, PLAUR, MDH1, SH2B2, CYP1B1, HADHA, NPSR1, MAP3K1,
CNMD, CD59, LCT, STAT5A, IL1R1, CD40LG, CARMIL1, HAP1, MYD88, P2RX7, GABPA, KRT19, KAT8, REN, TSPO, PPARA, GORASP1, DAPK1, XDH, MPP1, PLA2G4A, AGER, NAMPT, NSMCE3, OAS3,
MT2A, SARS2, CXCL5, DNASE1, UCN3, ANGPTL4, MAP2K1, FOXM1, LCN2, CBLIF, C5AR1, ETS2, STAT3, LATS1, SERPING1, RIPK3, ARSD, EGLN1, PDPN, TPI1, IL6, NR3C1, TNC, TERT, DCN,
CRP, SLC25A11, AGTR2, PI3, HNRNPA1, SMUG1, POPDC3, MAPK8, IL33, PSMA4, CD68, IL7R, KDR, SLC50A1, HPGDS, IL1A, TREM1, ISG15, NFYA, ICAM1, LPCAT1, RNF19A, MAPK14, SARS1, PIEZO1,
IGFBP6, CXCR4, MPO, KLF2, BMP7, IL10, ADCY9, AHSA1, EIF2AK1, TIMP1, YWHAZ, HPSE, SLC22A4, CES3, ABCA4, ANGPTL2, F2, CELF2, EGF, AGT, C5, CYP1A1, PSMD12, FXYD1, ELANE,
VEGFA, PCYT1B, CAV1, TAS1R3, MYDGF, APCS, RELA, IFNG, ANGPT2, MYLK, ALB, PLCL1, IL13, SLC2A10, IKBKB, S1PR3, SMARCAL1, S100A4, POLG2, PTK2, SERPINH1, IL17A, SERPINA12, SELPLG, NFE2L2,
SIRT3, BTK, SIRT1, NOS3, FGF7, NFKBIA, CFP, DPP4, HMGB1, SCGB1A1, PLB1, TNF, APC, PLA2G10, SLC12A2, MUC1, IL18, IFI44L, CORO7, MT3, POLDIP2, EPHB2, SERPINC1, ANXA2, PTGS2,
TLR8, PPP6R3, HGF, PRDX6, MDK, MBL2, VWF, PIK3CG, HSPA4, MFN1, RAMP2, FSCN1, FN1, INO80C, FGF23, ABO, TAPBP, ELAVL1, GAD1, SFTPA1, GRAP2, ARHGEF5, CDH5, BTBD8, PLA2G7,
GJA5, TGFB1, VIP, CTSG, TXNRD1, IFRD1, TNFRSF1A, AQP5, SERPINE1, HMOX1, CPAP, TCF21, TST, CRYGD, CHPT1, VPS51, P4HB, TFPI, HABP2, ABCA3, TIMELESS, IGF1, PARP9, NAAA, GZMB,
CST3, IL1B, CYP3A5, TLR3, CFTR, SERPINA1, AGTR1, SFTPC, MMP3, ANKS4B, PIK3CB, FER, TBXA2R, MYC, CCN2, HSD11B2, CXCR3, CIRBP, ALAD, FBLN5, CCNB1, IFNB1, CCR4, XKR3, DOK3,
MOK, TIA1, SH2D1A, C3AR1, KL, TSPAN8, SLC27A5, F5, CXCL10, MAPK1, IL2, NFKB1, IFIT1, EBI3, PRDX1, MIF, PIK3CD, FAS, GSDMD, HRG, IGFBP3, WNK1, EBF1, FAAH, MAPKAPK2,
RAB27A, TOP2A, TLR4, HSPA1A, PROCR, SPATS2L, S100A9, CYB5A, ACE, NOX1, CCL7, IL2RA, PLA2G2A, F3, ACE2, GZMA, NKX2-1, CFD, MINDY4, AQP1, POMC, ITGB2, LHCGR, PTN, CD14,
PLD1, IL17RA, SMAD3, ATG5, ACO2, LY96, CTNNB1, AIMP2, PAFAH1B1, SMPD1, MCL1, CRK, ANGPT1, CLEC1B, LIM2, ANLN, HP, SYT1, FOXA2, CCNB2, CDKN3, HIF1A, PIK3R3, MMP9, ACACA,
SFTPD, SOD2, NQO1, ERG, HDAC3, IL17RC, FGFR4, NT5E, CYP3A7, RENBP, RAMAC, TEK, BIRC3, CXCL8, NOX4, CCL2, PROC, LGALS3, MMP2, IL36G, TM7SF2, OPRM1, KLK3, ITGAM, HAVCR1,
CXCL9, UGT8, ZNF335, AKR1B10, COL4A5, CD40, POLE4, UGT1A1, KPNA6
